SNCA in Young Onset Parkinson's Disease
Homo sapiens, Enrichr library Elsevier Pathway Collection

Set type: genes taking part in a curated pathway
Resource: http://www.transgene.ru/disease-pathways/

Genes (9):
- TGM2 (transglutaminase 2)
- HSPA1A (heat shock protein family A (Hsp70) member 1A)
- PLK2 (polo like kinase 2)
- PLD2 (phospholipase D2)
- SNCA (synuclein alpha)
- DDC (dopa decarboxylase)
- SLC18A2 (solute carrier family 18 member A2)
- TH (tyrosine hydroxylase)
- SNCAIP (synuclein alpha interacting protein)
